Transcription factor: FIGLA (folliculogenesis specific bHLH transcription factor)
Species: Homo sapiens
Database: ChEA3 tissue library, adipose
Content: genes co-expressed with the factor in samples of this tissue

Co-expressed genes (300):
NPHS2, IGKV1D-37, IGHJ2, IGLV3-22, PAH, AQP2, SLC17A1, UGT1A9, CLEC4F, IGHV3-63, IGKV1-16, CH17-224D4.2, AGXT2, FABP1, IGHV3OR16-12, IGKV1D-8, IGHV1OR15-4, RP11-361C13.1, USH1C, IGLV3-1, RP13-644M16.5, CH17-262H11.1, SLC22A6, CLRN3, IGKV1D-27,
IGLC2, IGHV3-60, IGHV3-53, IGKV1-8, SLC34A1, IGLV3-9, IGLJ2, IGHV3-22, IGHV1OR21-1, IGHV1-69, HABP2, NAT8, HCG19P, IGHV3OR16-15, IGHM, IGHV4-34, IGHV7-34-1, CRIPTO, SLC28A1, SMIM24, CBX1P5, IGHV3-30, OR5BD1P, SLC17A3, CDH16,
KB-1592A4.16, CLDN8, VN1R35P, CTD-2309H9.4, CD207, CYP11B1, IGKV1-5, IGHV1OR16-1, RPL7AP61, MTND5P31, SLC6A13, SPATA31A5, CYP46A4P, TEKTL1, FOXI1, KRTAP10-8, FGFR3P5, NXF5, CLTRN, IGLVIV-65, IGKV6-21, VGLL1, IGHJ3, PAX2, PROKR2,
IGKV1D-39, TEX28, UBTFL10, RP11-342M3.2, CH507-254M2.6, TRBV3-1, FAM107A, CLPSL1, GPR148, IGLV7-46, IL10, GPR4, IGLV3-25, KRT126P, MED15P8, OR52L1, MTCO2P23, TMEM174, TRDJ1, KIR2DL5A, UGT2B27P, NTF6G, IFNA12P, FCAMR, RP5-865E18.2,
ODF4, RP11-599B13.9, NGB, IGHV3OR15-7, CLUHP11, ACTL9, COL11A2P1, KRTAP6-3, USP17L17, RBBP8NL, GPR32P1, IGHV3-62, DNM1P50, GRID2IP, IGHV3-29, PSMB11, USP17L24, USP17L25, USP17L26, IGHVII-78-1, IGLCOR22-1, FAM90A27P, BTF3P14, SLC44A4, SALL1P1,
IGHV1-17, MTCO1P17, IGHVIII-76-1, PRAMEF27, BMP15, IGLV2-18, THEMIS3P, CSTP1, AC062016.3, POU5F1P2, GSX1, HMGN2P39, KRT127P, IGHV2OR16-5, SLC29A4P2, RP11-111F5.1, RP11-554D14.3, IGHV3OR16-16, TEX13B, OPN1MW, IGLV5-48, FEV, AC134915.1, CFC1B, IGKV2-28,
IGLV1-62, IGHV7-56, FOXN1, IGKV1OR2-11, IGKV1OR2-9, IGKV1OR22-1, UGT2B26P, IGKV1D-22, SPATA31A1, HEATR9, FKBP4P7, SOHLH1, CST13P, RP11-388E23.3, GAGE12H, USP17L14P, AC079355.1, RP11-1267H10.1, AKAP8P1, EPS8L3, RP11-248B24.5, FGFR3P1, ISX, IGHV3OR16-8, IGKV2OR2-2,
OR10G9, RP11-95P2.4, AGGF1P6, RP11-356O22.4, DEFB108D, ACTL6B, MTND6P20, TRAJ58, ABCF2P2, CT47B1, IGHV3-20, RP11-21C4.5, NOSTRIN, CTD-2616J11.15, RP11-468N14.09, MAGEB1, MED28P8, TUBB8P5, LYPLA1P2, CRYAA, RP11-72M10.7, RP11-480G7.3, RP11-15J23.1, OR2G6, TRGV11,
AP000648.6, RP11-359H3.4, AC114783.1, IGHJ1, IGLC1, AP006288.1, RP11-158D2.1, SPMAP2, HERC2P9, AC000111.4, CLSTN3, OR8J2, RP11-656A10.1, KNCN, FXYD4, HSFY1P1, NPBWR2, IGHV3OR16-9, IGLVIV-53, UBFD1P1, SCRT2, IGKJ3, MRE11P1, RP11-989E6.1, MTND6P8,
RP11-75A9.1, IGHD3-3, RP11-598D12.5, AC005042.3, RP4-657M3.2, CH17-212P11.8, RP11-397D21.1, SCRT1, IGHJ1P, KRTAP13-2, IGHV3-66, NOP56P2, LEUTX, CELF3, RP11-197O8.1, SLC7A15P, RP11-395L14.13, PRAMEF32P, IGKV2D-28, RP11-223J15.2, GU182353.1, MROH4P, OR4X1, IGKV2OR2-8, P2RX2,
FREM2, MRPL22P1, IGLV3-10, RP11-216L13.16, APOLD1, NOBOX, GARIN5B, AVPR1B, GOLGA8G, OTX2P1, KRT128P, RP11-178C3.7, IGHV3-7, RP3-407E4.3, RP11-19P22.7, RP11-91K8.4, RP11-421N10.1, SNRPFP4, OR2M4, RP11-69M1.1, NPTX2, RP11-1E11.1, RP3-406C18.2, PRSS45P, ZAN,
RP11-548K12.5, FTLP13, CHRNA4, RP11-19H6.1, IGHV3-15, AP000438.4, MED15P7, GS1-345D13.1, AKIRIN2P1, MT-ND4L, SLC47A2, TP53TG3E, RP11-125O5.2, RP11-346K17.3, KCNT1, BPIFA4P, MTND3P24, HES3, DIPK2B, OR1E3, RP11-23J9.3, SPARCL1, KCNH4, CREB3L3, RP11-19P22.6
